# Cardiac Tamponade

Organism: Homo sapiens
Source: Harmonizome dataset DisGeNET Gene-Disease Associations
Set type: disease
Association: gene-disease associations curated from genetic association studies
Measurement: genetic association by data aggregation from genome-wide association and other genetic association studies

A pericardial effusion in which fluid accumulates in the pericardium (the sac in which the heart is enclosed) and the pericardial spaces fills up faster than the pericardial sac can stretch. (Human Disease Ontology, DOID_115)

Genes (7):
- PLAT (plasminogen activator, tissue type)
- ESCO2 (establishment of sister chromatid cohesion N-acetyltransferase 2)
- CKM (creatine kinase, M-type)
- SOAT1 (sterol O-acyltransferase 1)
- TNF (tumor necrosis factor)
- TNFRSF1A (TNF receptor superfamily member 1A)
- PCYT1A (phosphate cytidylyltransferase 1A, choline)

Link: https://www.disgenet.org/browser/0/1/0/C0007177
